Organism: Homo sapiens
Source: singleCellBase
Tissue: Embryonic stem cells

Markers, PMID 30886407 (9):
DLX5 CNTP2 SYT4 FOXP2 ERBB4 CUX2 DLX2 SLC32A1 SLC17A6

Cell type: Cluster5, Embryonic stem cells
Subtypes: C4
Papers: Cerebral organoids at the air_liquid interface generate diverse nerve tracts with functional output
